Gene list: Chronic Primary Angle Closure Glaucoma
Species: Homo sapiens
Database: Harmonizome dataset DisGeNET Gene-Disease Associations
Link: https://www.disgenet.org/browser/0/1/0/C0543991
Set type: disease
Association: gene-disease associations curated from genetic association studies
Measurement: genetic association by data aggregation from genome-wide association and other genetic association studies

Genes (9):
IL37 TNF IL9 PACC1 IL5 IL17A CSF2 MYOC IL38
